GO term: SUMO activating enzyme complex
Species: Danio rerio
Database: Gene Ontology annotations
Description: A conserved heterodimeric complex with SUMO activating enzyme activity.
Identifier: GO:0031510
Synonyms: SAE; SUMO E1 activator enzyme complex
Parent terms: is a nuclear protein-containing complex; is a catalytic complex
Aspect: cellular component
Evidence codes: IBA biological aspect of ancestor; ISS sequence or structural similarity

Genes annotated directly (2):
- sae1 (SUMO1 activating enzyme subunit 1): part of, ISS; IBA
- uba2 (ubiquitin-like modifier activating enzyme 2): part of, ISS; IBA
